Relations of Homo sapiens OR52K2 in curated interaction databases, through Pathway Commons

OR52K2 interacts with PURB (BioGRID) [PMID 33961781]; SDR9C7 (BioGRID) [PMID 33961781]; ZC2HC1B (BioGRID) [PMID 33961781].